DisGeNET Gene-Phenotype Associations
Organism: Homo sapiens
Source: Harmonizome
Gene-phenotype associations sourced from curated repositories, GWAS catalogues, animal models and the scientific literature

POMC (Facial Palsy)
AVPR2 (Renal Pain)
SCO2, TYMP, UPP1 (Axonal Edema)
CCK (Feeling Sick)
ASIC1, CALCA, S100A12 (Cutaneous Allodynia)
ACHE, ALDH7A1, SMS (Body Ache)
GDAP1, GNB4, HK1, JPH1, YARS1 (Axonal Regeneration; The presence of axonal regeneration following a previous axonal lesion. (Human Phenotype Ontology, HP_0003450))
COQ2, MT-CO1 (Myoglobinuria, Recurrent)
AFF3 (Triangular Tibia)
ABCB6, BLM, CRIPT, EBP, EDN3, FERMT1 (Spotty Hypopigmentation)
ACTN2, DSP, GYG1 (Cardiomyocyte Hypertrophy)
FLI1, NAB2, STAT6 (Pelvic Mass)
CSF3, DAPK1, GSTM1, PML, RAD9A, RARA (Neoplasms, Therapy-Associated)
NOTCH2 (Cervical Instability)
PEX11A (Peroxisome Proliferation)
GALNS (Large Elbow)
GNAI2 (Ventricular Tachycardia)
C1QTNF5 (Sub-Rpe Deposits)
SERPINA7 (Thyroxine-Binding Globulin)
ACVRL1, ENG (Palate Telangiectasia; The presence of small (ca. 0.5-1.0 mm) dilated blood vessels near the surface of the mucous membranes of the palate. (Human Phenotype Ontology, HP_0002707))
NDP (Subretinal Exudate; A type of retinal exudate located in the subretinal space between the sensory retina and the retinal pigment epithelium. (Human Phenotype Ontology, HP_0011532))
JPH1, PMP22 (Charcot-Marie-Tooth Disease)
MBL2, PF4, PROC, TNF (Clinical Sepsis)
L1CAM, PLAT (Dejerine-Lichtheim Phenomenon)
PDGFRB, RALA, TRPV4 (Speech Impairment)
CLCNKB, KCNJ10, SLC12A3 (Salt Craving; An excessive desire to eat salt (sodium chloride) or salty foods. (Human Phenotype Ontology, HP_0030083))
GUCA2A, GUCA2B, GUCY2C (Gastrointestinal Pain)
PEPD (Diffuse Telangiectasis)
PCARE, GUCY2D, RPE65 (Fundus Atrophy)
DLX4 (Hyponasal Speech)
